Organism: Rattus norvegicus
Source: Rat Genome Database Pathway Ontology annotations
Evidence codes: ISO sequence orthology

Genes annotated directly (1):
- Cd14 (CD14 molecule): ISO PMID:15310678

Further genes annotated to more specific terms (295):
Tank, Madd, Il12b, Bdkrb2, Myc, Cfb, Ticam1, Hck, Map2k7, Il18, Tfpi, Plg, Serping1, Trim25, Nfkbia, Spp1, C1qa, Tlr9, Cfi, Bdkrb1, Nfkb1, Pik3cd, Irf1, Pin1, Irak4,
Map2k3, Serpinc1, Rbck1, Cr2, Il1r1, Tab1, Mavs, Rnf31, C1r, Peli2, Map4k4, Mapk3, Il12a, Smpd2, Jak1, Crp, Rack1, Chuk, Nlrx1, Mapk11, F10, Irak2, Birc2, Klkb1, Traf2,
Nfkbib, Mefv, C5ar1, Serpind1, Akt3, Socs3, Cd55, Tab2, Map2k4, Stat3, Nrk, Junb, Cxcl1, Serpinf2, Serpine1, Map3k1, Irf7, Ly96, Vav1, Ifnk, Ifna5, C9, Ddx3y, Pros1, Cxcl9,
Nlrp1b, Lbp, Plau, Ifih1, Il6, Cd46, Masp2, Map2k2, Hsp90b1, Tnfrsf1a, Tbkbp1, Prkci, Otud5, Traf3, Myd88, Mbl1, C4bpb, Azi2, Tnfsf11, Cyld, Rnf125, C6, Hsp90ab1, Il1r2, Hmgb1,
Thbd, F13b, Fga, Casp1, Cav1, Hsp90aa1, Tnfaip3, Il6r, Mapk13, Ticam2, Kng2, Pik3r3, Ager, Rac1, Sos1, Tbk1, Mapk10, Pias1, Prkcd, Nod2, Adam10, Traf1, Cfh, Card6, C2,
F7, Peli1, C4bpa, Tax1bp1, Tirap, Irf5, Ptgs2, Map3k5, Tkfc, A2m, Ddx3, Tlr3, Nsmaf, Rnf11, Map4k2, Bag4, Fos, Proc, C3, C8b, Irf3, C4b, Cebpd, Pik3r5, Sos2,
Rffl, Il1b, Il6st, Dhx58, Masp1, C8a, Serpina1, Tnik, Birc3, Atg5, Peli3, Nod1, Map4k5, Tlr4, Mapk14, Il1rap, Jak2, Map4k3, C1qc, Map3k3, Gab1, Plaur, F2r, C5, Cxcl10,
Pik3cb, Serpina5, Mitf, Cr1l, Pycard, Txn1, Mapk1, Pik3r2, Tnfrsf1b, Ifna2, Jun, Vwf, Naip5, Cd59b, Mbl2, Ptpn11, Erc1, Irak1, Ednra, Cd86, Edn1, Cxcl11, Map2k1, Ube2n, Ifna1,
Cfd, Ikbkb, C1s, Ube2v1, Ccl3, Tlr8, Il1rn, F9, Aim2, Ikbkg, C4a, Cxcl2, Nlrp1a, Tollip, Ctsk, Sharpin, Smpd1, Tlr6, Icam1, Map2k6, Xiap, Mapk12, Ifna4l1, Unc93b1, Isg15,
F12, C3ar1, Itch, C8g, Tlr1, Traf5, Sqstm1, Pik3ca, Lmo4, Nlrp3, Cd40, Ripk2, Il1a, Grb2, Mapk8, Fgb, Tlr2, Sugt1, Akt2, Tnf, Ifna4, Pias3, Cpb2, Map3k8, Kng2l1,
Ccl5, Traf6, Rig1, F13a1, Mcl1, Ikbke, Fadd, Gab2, Cd80, Ccl12, Foxo1, Adam17, Ifnb1, F8, Ifnar1, F3, Ddx3x, Ednrb, Pstpip1, Atg12, Akt1, Plat, Casp8, Tlr7, Pik3r1,
Rela, Tyk2, Cebpb, Irak3, Tlr5, Stat1, F2, Ripk1, C1qb, C7, Map3k7, Tradd, F5, Mapk9, Timp1, Tab3, Fgg, Card9, Sigirr, Prkcz

Pathway: innate immune response pathway
The innate immune response - a universal and ancient form of host defense against infection - is a first line of response to various pathogens and also to damaged cells. It plays a role in stimulating adaptive immunity; molecules generated during innate responses act as second signals that can impact on both the magnitude and the nature of the adaptive response.
Identifier: PW:0000234
Parent terms: is a immune response pathway
Child terms with annotated genes: inflammatory response pathway (228); complement system pathway (71)
